Organism: Homo sapiens
Source: Probes & Drugs

Targets (301):
- AAK1: biochemical pActivity 7.46
- ABL1: biochemical pActivity 7.2
- ABL2: biochemical pActivity 6.24
- ACVR1: biochemical pActivity 6.35
- ACVR1B: biochemical pActivity 5.17
- ACVRL1: biochemical pActivity 5.62
- ADCK1: biochemical pActivity 6.64
- ADORA1: biochemical pActivity 5.14
- ADORA2A: biochemical pActivity 5.43
- ADORA3: biochemical pActivity 5.17
- ADRA2C: biochemical pActivity 5.13
- ALK: biochemical pActivity 6.19
- ANKK1: biochemical pActivity 5.37
- AURKA: biochemical pActivity 5.36
- AURKB: biochemical pActivity 5.97
- AURKC: biochemical pActivity 6.46
- AXL: biochemical pActivity 6.8
- BCR: biochemical pActivity 5.76
- BLK: biochemical pActivity 6.19
- BMP2K: biochemical pActivity 6.9
- BMPR1B: biochemical pActivity 6.39
- BMPR2: biochemical pActivity 5.54
- BMX: biochemical pActivity 5.92
- BRAF: biochemical pActivity 5.02
- BRD4: inhibitor; biochemical pActivity 6.79
- BRDT: biochemical pActivity 6.47; cellular pActivity 6.66
- BTK: biochemical pActivity 6.07
- CAMK1: biochemical pActivity 5.8
- CAMK1D: biochemical pActivity 6.34
- CAMK1G: biochemical pActivity 5.5
- CAMK2A (calcium/calmodulin dependent protein kinase II alpha): biochemical pActivity 6.52
- CAMK2B: biochemical pActivity 5.17
- CAMK2D: biochemical pActivity 6.23
- CAMK2G: biochemical pActivity 6.27
- CAMKK1: biochemical pActivity 5.75
- CAMKK2: biochemical pActivity 5.4
- CASK: biochemical pActivity 5.55
- CDK14: biochemical pActivity 5.58
- CDK15: biochemical pActivity 5.07
- CDK16: biochemical pActivity 5.51
- CDK17: biochemical pActivity 6.46
- CDK18: biochemical pActivity 5.57
- CDK4: biochemical pActivity 5.68
- CDK7: biochemical pActivity 6.92
- CDK9: biochemical pActivity 5.06
- CDKL2 (cyclin dependent kinase like 2): biochemical pActivity 5.89
- CDKL5: biochemical pActivity 5.14
- CDPK1: biochemical pActivity 5.92
- CHEK1: biochemical pActivity 5.42
- CHRM1: biochemical pActivity 5.92
- CHRM3: biochemical pActivity 5.24
- CHUK: biochemical pActivity 6.08
- CILK1: biochemical pActivity 5.72
- CIT: biochemical pActivity 6.85
- CLK1 (CDC like kinase 1): biochemical pActivity 5.6
- CLK2: biochemical pActivity 5.64
- CLK4: biochemical pActivity 5.7
- COQ8A: biochemical pActivity 5.16
- COQ8B: biochemical pActivity 6.52
- CSF1R: biochemical pActivity 6.21
- CSK: biochemical pActivity 5.23
- CSNK2A1: biochemical pActivity 6.04
- CSNK2A2: biochemical pActivity 6.25
- DAPK1: biochemical pActivity 7.8
- DAPK2: biochemical pActivity 7.54
- DAPK3: biochemical pActivity 8.92
- DCLK1: biochemical pActivity 6.72
- DCLK2: biochemical pActivity 6.06
- DCLK3: biochemical pActivity 7.89
- DDR1: biochemical pActivity 5.72
- DDR2: biochemical pActivity 6.02
- DLK1: biochemical pActivity 5.2
- DMPK: biochemical pActivity 6.0
- DRD3 (dopamine receptor D3): biochemical pActivity 5.28
- DSTYK: biochemical pActivity 5.77
- DYRK1B: biochemical pActivity 5.02
- EGFR: biochemical pActivity 5.44
- EIF2AK1: biochemical pActivity 6.0
- EIF2AK2: biochemical pActivity 5.96
- EIF2AK4: biochemical pActivity 7.0
- EPHA1: biochemical pActivity 6.14
- EPHA2: biochemical pActivity 5.36
- EPHA3: biochemical pActivity 5.15
- EPHA4: biochemical pActivity 5.4
- EPHA6: biochemical pActivity 5.41
- EPHA7: biochemical pActivity 5.19
- EPHA8: biochemical pActivity 5.11
- EPHB1: biochemical pActivity 5.77
- EPHB2: biochemical pActivity 5.41
- EPHB4: biochemical pActivity 5.68
- EPHB6: biochemical pActivity 6.52
- ERBB4: biochemical pActivity 5.7
- ERN1: biochemical pActivity 5.92
- FER (FER tyrosine kinase): biochemical pActivity 5.96
- FES: biochemical pActivity 6.28
- FGFR1: biochemical pActivity 6.55
- FGFR2: biochemical pActivity 6.33
- FGFR3: biochemical pActivity 6.28
- FGFR4: biochemical pActivity 5.7
- FGR: biochemical pActivity 7.09
- FLT1: biochemical pActivity 5.37
- FLT3 (fms related receptor tyrosine kinase 3): inhibitor; biochemical pActivity 7.81; cellular pActivity 5.8; drug target
- FLT4: biochemical pActivity 5.7
- FRK: biochemical pActivity 6.7
- FYN: biochemical pActivity 7.42
- GAK: biochemical pActivity 8.96
- GHSR: biochemical pActivity 5.04
- GRK4: biochemical pActivity 6.77
- GRK7: biochemical pActivity 5.58
- HCK: biochemical pActivity 5.68
- HIPK1: biochemical pActivity 6.07
- HIPK2 (homeodomain interacting protein kinase 2): biochemical pActivity 6.0
- HIPK3: biochemical pActivity 5.89
- HIPK4: biochemical pActivity 6.66
- HRH3: biochemical pActivity 5.41
- HTR2A: biochemical pActivity 5.51
- IGF1R: biochemical pActivity 5.66
- IKBKB: biochemical pActivity 6.44
- IKBKE (inhibitor of nuclear factor kappa B kinase subunit epsilon): biochemical pActivity 6.04
- INSR (insulin receptor): biochemical pActivity 6.07
- INSRR: biochemical pActivity 5.8
- IRAK1: biochemical pActivity 6.66
- IRAK3: biochemical pActivity 6.38
- IRAK4 (interleukin 1 receptor associated kinase 4): biochemical pActivity 5.92
- ITK: biochemical pActivity 6.31
- JAK1: inhibitor; biochemical pActivity 7.0
- JAK2: inhibitor; biochemical pActivity 8.52; cellular pActivity 5.95; drug target
- JAK3: inhibitor; biochemical pActivity 6.0
- KCNH2: biochemical pActivity 6.09
- KDR: biochemical pActivity 5.28
- KIT: biochemical pActivity 6.89
- LATS2: biochemical pActivity 5.1
- LCK: biochemical pActivity 7.14
- LIMK1: biochemical pActivity 6.03
- LIMK2: biochemical pActivity 5.1
- LRRK2: biochemical pActivity 6.03
- LTK: biochemical pActivity 5.2
- LYN: biochemical pActivity 6.3
- MAP2K1 (mitogen-activated protein kinase kinase 1): biochemical pActivity 5.29
- MAP2K2: biochemical pActivity 5.51
- MAP2K3: biochemical pActivity 5.46
- MAP2K4: biochemical pActivity 5.0
- MAP2K5 (mitogen-activated protein kinase kinase 5): biochemical pActivity 6.44
- MAP3K10: biochemical pActivity 5.16
- MAP3K11: biochemical pActivity 5.51
- MAP3K12: biochemical pActivity 5.2
- MAP3K13: biochemical pActivity 6.23
- MAP3K19: biochemical pActivity 7.72
- MAP3K2 (mitogen-activated protein kinase kinase kinase 2): biochemical pActivity 6.24
- MAP3K20: biochemical pActivity 6.19
- MAP3K3: biochemical pActivity 5.89
- MAP3K4: biochemical pActivity 5.39
- MAP3K7: biochemical pActivity 5.51
- MAP3K9: biochemical pActivity 5.5
- MAP4K1: biochemical pActivity 5.89
- MAP4K2: biochemical pActivity 5.68
- MAP4K3: biochemical pActivity 5.75
- MAPK10: biochemical pActivity 6.7
- MAPK15: biochemical pActivity 6.29
- MAPK6: biochemical pActivity 5.92
- MAPK7: biochemical pActivity 6.53
- MAPK8: biochemical pActivity 6.12
- MAPK9: biochemical pActivity 6.21
- MARK1 (microtubule affinity regulating kinase 1): biochemical pActivity 6.16
- MARK2: biochemical pActivity 5.51
- MARK3 (microtubule affinity regulating kinase 3): biochemical pActivity 6.52
- MARK4: biochemical pActivity 6.01
- MATK: biochemical pActivity 5.77
- MELK: biochemical pActivity 5.58
- MERTK: biochemical pActivity 6.09
- MET: biochemical pActivity 5.22
- MINK1: biochemical pActivity 5.05
- MKNK1: biochemical pActivity 5.14
- MKNK2: biochemical pActivity 6.42
- MLNR: biochemical pActivity 4.85
- MUSK: biochemical pActivity 6.1
- MYLK: biochemical pActivity 6.28
- MYLK2: biochemical pActivity 5.52
- MYLK3: biochemical pActivity 5.01
- MYLK4: biochemical pActivity 6.89
- NEK1: biochemical pActivity 5.47
- NEK11: biochemical pActivity 5.92
- NEK2: biochemical pActivity 5.77
- NEK3: biochemical pActivity 6.19
- NEK4: biochemical pActivity 5.8
- NEK5: biochemical pActivity 6.24
- NEK6: biochemical pActivity 6.92
- NEK7: biochemical pActivity 6.8
- NEK9: biochemical pActivity 6.82
- NIM1K: biochemical pActivity 5.36
- NQO2: biochemical pActivity 5.37
- NR1I2: biochemical pActivity 5.05
- NTRK1: biochemical pActivity 6.08
- NTRK2 (neurotrophic receptor tyrosine kinase 2): biochemical pActivity 5.51
- NTRK3: biochemical pActivity 5.07
- NUAK1: biochemical pActivity 7.47
- NUAK2: biochemical pActivity 7.31
- OPRK1: biochemical pActivity 4.81
- OPRM1: biochemical pActivity 4.77
- PAK1: biochemical pActivity 5.51
- PAK2: biochemical pActivity 5.22
- PAK4: biochemical pActivity 5.42
- PAK5: biochemical pActivity 5.92
- PAK6: biochemical pActivity 5.16
- PDE4D: biochemical pActivity 6.66
- PDGFRA: biochemical pActivity 5.57
- PDGFRB (platelet derived growth factor receptor beta): biochemical pActivity 7.35
- PHKG1 (phosphorylase kinase catalytic subunit gamma 1): biochemical pActivity 6.48
- PHKG2: biochemical pActivity 5.8
- PI4KB: biochemical pActivity 5.77
- PIK3CA: biochemical pActivity 5.41
- PIK3CG: biochemical pActivity 5.12
- PIP4K2B: biochemical pActivity 6.8
- PIP4K2C: biochemical pActivity 5.39
- PIP5K1A: biochemical pActivity 7.18
- PKN1 (protein kinase N1): biochemical pActivity 5.96
- PKNB: biochemical pActivity 7.0
- PLK1: biochemical pActivity 6.55
- PLK2 (polo like kinase 2): biochemical pActivity 5.62
- PLK3: biochemical pActivity 5.8
- PLK4 (polo like kinase 4): biochemical pActivity 6.36
- PRKAA1: biochemical pActivity 5.62
- PRKAA2: biochemical pActivity 5.33
- PRKCE: biochemical pActivity 5.09
- PRKD3 (protein kinase D3): biochemical pActivity 5.02
- PRKG1: biochemical pActivity 5.42
- PRKG2: biochemical pActivity 5.8
- PRP4K: biochemical pActivity 6.41
- PTK2: biochemical pActivity 7.07
- PTK2B: biochemical pActivity 6.66
- PTK6 (protein tyrosine kinase 6): biochemical pActivity 5.92
- RET: biochemical pActivity 7.15; cellular pActivity 5.8
- RIOK1: biochemical pActivity 7.0
- RIOK2: biochemical pActivity 5.58
- RIOK3: biochemical pActivity 7.04
- RIPK1: biochemical pActivity 5.28
- RIPK2: biochemical pActivity 5.21
- RIPK4 (receptor interacting serine/threonine kinase 4): biochemical pActivity 5.01
- ROCK1: biochemical pActivity 5.68
- ROCK2: biochemical pActivity 5.66
- ROS1: biochemical pActivity 6.22
- RPS6KA1: biochemical pActivity 6.15
- RPS6KA2: biochemical pActivity 5.38
- RPS6KA3: biochemical pActivity 5.09
- RPS6KA4: biochemical pActivity 6.85
- RPS6KA5: biochemical pActivity 5.51
- RPS6KA6 (ribosomal protein S6 kinase A6): biochemical pActivity 6.44
- RPS6KB1: biochemical pActivity 5.7
- SBK1: biochemical pActivity 6.1
- SBK3: biochemical pActivity 5.54
- SCN5A: cellular pActivity 5.11
- SGK3: biochemical pActivity 5.6
- SIK1: biochemical pActivity 7.41
- SIK2: biochemical pActivity 6.5
- SIK3: biochemical pActivity 5.72
- SLC6A2: biochemical pActivity 6.62
- SLC6A3: biochemical pActivity 7.1
- SLC6A4: biochemical pActivity 6.13
- SLK: biochemical pActivity 6.17
- SNRK: biochemical pActivity 6.64
- SRC (SRC proto-oncogene, non-receptor tyrosine kinase): biochemical pActivity 7.12
- SRMS: biochemical pActivity 5.3
- SRPK1: biochemical pActivity 6.8
- SRPK2: biochemical pActivity 7.0
- SRPK3: biochemical pActivity 6.77
- STK10: biochemical pActivity 5.54
- STK11: biochemical pActivity 6.51
- STK16: biochemical pActivity 7.22
- STK17A (serine/threonine kinase 17a): biochemical pActivity 6.21
- STK17B: biochemical pActivity 7.35
- STK25: biochemical pActivity 5.14
- STK26: biochemical pActivity 5.12
- STK33: biochemical pActivity 6.66
- STK36: biochemical pActivity 6.06
- STK38: biochemical pActivity 5.24
- STK39: biochemical pActivity 5.8
- SYK: biochemical pActivity 5.57
- TAOK1: biochemical pActivity 5.89
- TAOK2: biochemical pActivity 6.12
- TAOK3: biochemical pActivity 5.72
- TBK1: biochemical pActivity 6.35
- TEK: biochemical pActivity 5.72
- TESK1: biochemical pActivity 5.5
- TGFBR2: biochemical pActivity 5.96
- TIE1: biochemical pActivity 6.16
- TLK1 (tousled like kinase 1): biochemical pActivity 5.89
- TLK2: biochemical pActivity 5.7
- TNK1: biochemical pActivity 6.44
- TNK2: biochemical pActivity 6.52
- TNNI3K: biochemical pActivity 5.75
- TSSK1B: biochemical pActivity 5.89
- TTK: biochemical pActivity 6.35
- TXK: biochemical pActivity 5.82
- TYK2 (tyrosine kinase 2): inhibitor; biochemical pActivity 6.82
- ULK1: biochemical pActivity 6.57
- ULK2: biochemical pActivity 7.1
- ULK3: biochemical pActivity 6.54
- WEE1: biochemical pActivity 6.06
- WEE2: biochemical pActivity 5.22
- YES1: biochemical pActivity 6.92
- ZAP70: biochemical pActivity 5.42

Compound: FEDRATINIB
